Organism: Danio rerio
Source: FishEnrichr library GO Biological Process 2018
Set type: genes annotated to a Gene Ontology biological process

Genes (53):
- anp32e (acidic nuclear phosphoprotein 32 family member E)
- ddr1 (discoidin domain receptor tyrosine kinase 1)
- ephb2a (eph receptor B2a)
- ephb2b (eph receptor B2b)
- fadd (Fas associated via death domain)
- gdf2 (growth differentiation factor 2)
- gdf3 (growth differentiation factor 3)
- gdf5 (growth differentiation factor 5)
- gdf7 (growth differentiation factor 7)
- gdf9 (growth differentiation factor 9)
- igf2r (insulin like growth factor 2 receptor)
- inhbb (inhibin subunit beta B)
- kdr (kinase insert domain receptor (a type III receptor tyrosine kinase))
- LOC101885590 (bone morphogenetic protein 7)
- mif (macrophage migration inhibitory factor)
- ndr1 (nodal-related 1)
- ndr2 (nodal-related 2)
- pimr130 (Pim proto-oncogene, serine/threonine kinase, related 130)
- pimr131 (Pim proto-oncogene, serine/threonine kinase, related 131)
- pimr132 (Pim proto-oncogene, serine/threonine kinase, related 132)
- pimr133 (Pim proto-oncogene, serine/threonine kinase, related 133)
- pimr134 (Pim proto-oncogene, serine/threonine kinase, related 134)
- pimr135 (Pim proto-oncogene, serine/threonine kinase, related 135)
- pimr136 (Pim proto-oncogene, serine/threonine kinase, related 136)
- pimr138 (Pim proto-oncogene, serine/threonine kinase, related 138)
- pimr139 (Pim proto-oncogene, serine/threonine kinase, related 139)
- pimr140 (Pim proto-oncogene, serine/threonine kinase, related 140)
- pimr141 (Pim proto-oncogene, serine/threonine kinase, related 141)
- pimr142 (Pim proto-oncogene, serine/threonine kinase, related 142)
- pimr144 (Pim proto-oncogene, serine/threonine kinase, related 144)
- pimr145 (Pim proto-oncogene, serine/threonine kinase, related 145)
- pimr146 (Pim proto-oncogene, serine/threonine kinase, related 146)
- pimr147 (Pim proto-oncogene, serine/threonine kinase, related 147)
- pimr148 (Pim proto-oncogene, serine/threonine kinase, related 148)
- pimr150 (Pim proto-oncogene, serine/threonine kinase, related 150)
- pimr151 (Pim proto-oncogene, serine/threonine kinase, related 151)
- pimr152 (Pim proto-oncogene, serine/threonine kinase, related 152)
- pimr153 (Pim proto-oncogene, serine/threonine kinase, related 153)
- pimr154 (Pim proto-oncogene, serine/threonine kinase, related 154)
- pimr156 (Pim proto-oncogene, serine/threonine kinase, related 156)
- pimr158 (Pim proto-oncogene, serine/threonine kinase, related 158)
- pimr159 (Pim proto-oncogene, serine/threonine kinase, related 159)
- pimr164 (Pim proto-oncogene, serine/threonine kinase, related 164)
- pimr165 (Pim proto-oncogene, serine/threonine kinase, related 165)
- pimr166 (Pim proto-oncogene, serine/threonine kinase, related 166)
- pimr167 (Pim proto-oncogene, serine/threonine kinase, related 167)
- pimr168 (Pim proto-oncogene, serine/threonine kinase, related 168)
- scrib (scribble planar cell polarity protein)
- snx7 (sorting nexin 7)
- supv3l1 (SUV3-like helicase)
- tgfb5 (transforming growth factor, beta 5)
- tiprl (TIP41, TOR signaling pathway regulator-like (S. cerevisiae))
- ube2z (ubiquitin-conjugating enzyme E2Z)

Set: wt1a
